Organism: Sus scrofa
Source: Gene Ontology annotations
Aspect: molecular function
Evidence codes: IEA electronic annotation

Genes annotated directly: enables, IEA (10):
- ADRA1A (adrenoceptor alpha 1A)
- ADRA1B (adrenoceptor alpha 1B)
- ADRA1D (adrenoceptor alpha 1D)
- ADRA2A (adrenoceptor alpha 2A)
- ADRA2B (adrenoceptor alpha 2B)
- ADRA2C (adrenoceptor alpha 2C)
- ADRB1 (adrenoceptor beta 1)
- ADRB2 (adrenoceptor beta 2)
- ADRB3 (adrenoceptor beta 3)
- DRD4

Further genes annotated to more specific terms (1):
GPR88

GO term: adrenergic receptor activity
Combining with epinephrine or norepinephrine and transmitting the signal across the membrane by activating the alpha-subunit of an associated heterotrimeric G-protein complex.
Identifier: GO:0004935
Synonyms: adrenoceptor activity
Parent terms: is a G protein-coupled amine receptor activity
Child terms with annotated genes: alpha-adrenergic receptor activity (6); beta-adrenergic receptor activity (4)
